Gene set: BL4277 (TIMELESS)
Species: Homo sapiens
Database: Harmonizome dataset NURSA Protein Complexes
Set type: protein complex
Association: protein-protein complex associations by identification of protein in complex recovered using IP-MS
Measurement: protein complex by immuno-precipitation followed by mass spectrometry

Genes (140):
ACIN1 ACTB ACTC1 ACTL6A ALYREF ANLN ARID1A ARID1B ARID2 B3GLCT BCL7C BRD7 CALML5 CDC5L CHD8 COPB1 COPB2 COPG1 COPZ1 CSE1L CTR9 DDB1 DDX17 DDX3Y DDX55
DIDO1 DPF2 DSP EEF1G EIF2B2 EIF2B5 EIF4A3 ELOC EPRS1 EXOSC3 GTF2I GTF3C2 H2AC8 H2BC10 HCFC1 HNRNPF HNRNPK HNRNPM HNRNPU HRNR HSP90AB1 HSPA1B HSPA5 HSPA8 HSPB1
IQGAP1 IWS1 KIF23 KLHL11 KPNB1 LEO1 LMNA MAD2L1 MATR3 MDC1 MKI67 MTA2 MYL6 N4BP1 NPM1 NUMA1 NUP153 PAF1 PARP1 PBRM1 PCBP2 PCMT1 PCYT1A PCYT1B PHC3
POLDIP3 PRKDC PRPF40A PRPF8 PTPRS PUF60 RAVER1 RBM25 RBM39 REPIN1 RFC2 RFC3 RFC4 RFC5 RIF1 RING1 RPL7A RPL8 RPLP2 RPS27A RPS3A RPS4X RPS8 RUVBL2 SEPTIN2
SEPTIN6 SEPTIN7 SEPTIN9 SET SKIC8 SMARCA2 SMARCA4 SMARCB1 SMARCC1 SMARCC2 SMARCD1 SMARCD2 SMARCD3 SMARCE1 SNRNP200 SP1 SRP14 TAF10 TARDBP TCOF1 TIMELESS TIPIN TOP2A TOP2B TPR
TUBA3E TUBB TUBB3 TUBB4B U2AF1 UVSSA VIM WDHD1 WDR82 WRN XPO1 XRCC5 XRCC6 YWHAG ZHX1
